microRNA set: glucosamine catabolic process (GO:0006043)
Species: Homo sapiens
Database: miEAA, GO Annotations indirect mature

microRNAs (9):
hsa-miR-124-3p hsa-miR-374a-5p hsa-miR-30b-5p hsa-miR-34a-5p hsa-miR-4691-3p hsa-miR-106b-5p hsa-miR-3157-5p hsa-miR-122-5p hsa-miR-1-3p
